endoplasmic reticulum tubular network (GO:0071782)
Saccharomyces cerevisiae, YeastEnrichr library GO Cellular Component 2018

Set type: genes annotated to a Gene Ontology cellular component

Genes (25):
YSP2, SEI1, TCB2, LAM1, DPL1, ICE2, LAM4, YOP1, OSH6, SIP3, RTN1, LCB4, SEY1, IST2, OSH2, YPC1, RTN2, ATG40, ARV1, LNP1, OSH3, TCB3, OSH7, SFH5, TCB1
